MP_COMMON_TRUNCAL_VALVE
Mus musculus, MSigDB 2026.2.Mm, Mammalian Phenotype Ontology

a single outflow tract valve that opens into the truncus arteriosus that is frequently present in cases of truncus arteriosus septation defects

Exact source: MP:0010589

Members (7):
Brd2, Vangl2, Sema3c, Dhx35, Pax3, Tcf7l2, Ssr2
